GO term: aminoacyl-tRNA deacylase activity
Species: Candida dubliniensis CD36
Database: Gene Ontology annotations
Description: The hydrolysis of an incorrectly aminoacylated tRNA.
Identifier: GO:0002161
Synonyms: aminoacyl-tRNA editing activity
Parent terms: is a carboxylic ester hydrolase activity; is a catalytic activity, acting on a tRNA; is a deacylase activity
Child terms with annotated genes: D-aminoacyl-tRNA deacylase activity (2)
Aspect: molecular function
Evidence codes: IEA electronic annotation

Genes annotated directly: enables, IEA (6):
- NAM2 (leucine--tRNA ligase)
- CD36_28550 (isoleucine--tRNA ligase)
- ILS1 (isoleucine--tRNA ligase)
- CDC60 (leucine--tRNA ligase)
- VAS1 (valine--tRNA ligase)
- CD36_73280 (proline--tRNA ligase)

Further genes annotated to more specific terms (2):
- DTD2 (D-tyrosyl-tRNA(Tyr) deacylase)
- CD36_82870 (uncharacterized protein)
